Organism: Homo sapiens
Source: miEAA, NPInter precursor

microRNAs (1):
- hsa-mir-6766

microRNA set: NONHSAG031853
